Gene list: Glycolysis and Gluconeogenesis(Homo sapiens)
Species: Homo sapiens
Database: Harmonizome dataset WikiPathways Pathways 2014
Link: http://www.wikipathways.org/instance/WP534_r78585
Set type: pathway

Genes (49):
ALDOA, ALDOB, ALDOC, DLAT, DLD, ENO1, ENO2, ENO3, FBP1, FBP2, G6PC1, GAPDH, GAPDHS, GCK, GOT1, GOT2, GPI, HK1, HK2, HK3, LDHA, LDHAL6B, LDHB, LDHC, MDH1,
MDH2, MPC1, MPC2, PC, PCK1, PDHA1, PDHA2, PDHB, PDHX, PFKL, PFKM, PFKP, PGAM1, PGAM2, PGK1, PGK2, PKLR, PKM, SLC2A1, SLC2A2, SLC2A3, SLC2A4, SLC2A5, TPI1
